Phenotype: increased size of the ventral trunk
Species: Xenopus tropicalis
Database: Xenbase phenotype annotations
Description: An increase in the size of the ventral trunk.
Identifier: XPO:0103770
Synonyms: enlarged ventral trunk

Genes whose perturbation gives this phenotype (2):
- tyr (tyrosinase): CRISPR PMID:27219625
- pard6g (par-6 family cell polarity regulator gamma): morpholino injection PMID:17112317
